Disease: autosomal dominant nonsyndromic deafness
Species: Caenorhabditis elegans
Database: Alliance of Genome Resources disease annotations
Description: A nonsyndromic deafness characterized by an autosomal dominant inheritance mode.
Identifier: DOID:0050564
Synonyms: autosomal dominant deafness; AUTOSOMAL DOMINANT NONSYNDROMIC HEARING IMPAIRMENT; AUTOSOMAL DOMINANT NONSYNDROMIC HEARING LOSS; AUTOSOMAL DOMINANT NON-SYNDROMIC SENSORINEURAL DEAFNESS TYPE DFNA
Parent terms: is a nonsyndromic deafness; is a autosomal dominant disease; is a sensorineural hearing loss
Child terms with annotated genes: autosomal dominant auditory neuropathy 1 (1); autosomal dominant nonsyndromic deafness 82 (3); autosomal dominant nonsyndromic deafness 85 (1); autosomal dominant nonsyndromic deafness 87 (1); autosomal dominant nonsyndromic deafness 81 (1); autosomal dominant nonsyndromic deafness 83 (2); autosomal dominant nonsyndromic deafness 86 (1); autosomal dominant nonsyndromic deafness 88 (1); autosomal dominant nonsyndromic deafness 89 (1); autosomal dominant nonsyndromic deafness 71 (1); autosomal dominant nonsyndromic deafness 72 (1); autosomal dominant nonsyndromic deafness 1 (1); autosomal dominant nonsyndromic deafness 10 (1); autosomal dominant nonsyndromic deafness 11 (1); autosomal dominant nonsyndromic deafness 12 (1); autosomal dominant nonsyndromic deafness 13 (1); autosomal dominant nonsyndromic deafness 15 (1); autosomal dominant nonsyndromic deafness 17 (2); autosomal dominant nonsyndromic deafness 20 (4); autosomal dominant nonsyndromic deafness 21 (1); autosomal dominant nonsyndromic deafness 22 (2); autosomal dominant nonsyndromic deafness 23 (2); autosomal dominant nonsyndromic deafness 25 (7); autosomal dominant nonsyndromic deafness 28 (1); autosomal dominant nonsyndromic deafness 2A (1); autosomal dominant nonsyndromic deafness 36 (1); autosomal dominant nonsyndromic deafness 4A (2); autosomal dominant nonsyndromic deafness 65 (1); autosomal dominant nonsyndromic deafness 67 (1); autosomal dominant nonsyndromic deafness 7 (1); autosomal dominant nonsyndromic deafness 70 (1); autosomal dominant nonsyndromic deafness 9 (1); autosomal dominant nonsyndromic deafness 78 (1); autosomal dominant nonsyndromic deafness 79 (3); autosomal dominant nonsyndromic deafness 74 (1); autosomal dominant nonsyndromic deafness 75 (1); autosomal dominant nonsyndromic deafness 76 (1); autosomal dominant nonsyndromic deafness 77 (3)
Evidence codes: IEA electronic annotation

Associated genes (3):
- grh-1 (GRHL1/CP2 C-terminal domain-containing protein;Grainyhead-like protein 1 homolog;Grh/CP2 DB domain-containing protein): implicated via orthology, IEA based on grhl2b (Dre)
- trr-1 (Transcription-associated protein 1): implicated via orthology, IEA based on trrap (Dre)
- ZK792.4 (ANK_REP_REGION domain-containing protein): implicated via orthology, IEA based on ESPN (Hsa)

Further genes annotated to more specific terms (53):
act-1, act-2, act-4, act-5, ceh-33, ceh-34, chtl-1, col-121, cyk-1, eat-4, elmd-1, eya-1, fat-5, fat-6, fat-7, hum-6, hum-8, K09E2.1, kqt-1, lim-6, lin-32, maph-1.1, maph-1.2, mca-1, mca-2,
mca-3, mcm-2, mrp-1, mrp-2, mrp-7, nkcc-1, nmy-1, nmy-2, obr-2, ocr-1, ocr-2, ocr-4, osm-9, pde-1, pifk-1B, plst-1, rbc-1, spe-15, T01D3.6, tbc-7, thoc-1, tmc-1, unc-86, usp-48, vab-1,
vglu-2, vglu-3, Y37A1A.4
